GO term: voltage-gated monoatomic anion channel activity
Species: Schizosaccharomyces pombe
Database: Gene Ontology annotations
Description: Enables the transmembrane transfer of an anion by a voltage-gated channel. An anion is a negatively charged ion. A voltage-gated channel is a channel whose open state is dependent on the voltage across the membrane in which it is embedded.
Identifier: GO:0008308
Parent terms: is a voltage-gated monoatomic ion channel activity; is a monoatomic anion channel activity
Child terms with annotated genes: voltage-gated chloride channel activity (1)
Aspect: molecular function
Evidence codes: IBA biological aspect of ancestor; IEA electronic annotation; ISO sequence orthology

Genes annotated directly (1):
- por1 (voltage-dependent anion channel protein): enables, IEA; ISO; IBA

Further genes annotated to more specific terms (1):
- SPOM_SPBC19C7.11 (ClC chloride channel)
